# platelet-type bleeding disorder 21

Organism: Rattus norvegicus
Source: Rat Genome Database disease ontology annotations
Evidence codes: ISO sequence orthology

A blood platelet disease characterized by increased risk of bleeding resulting from a functional platelet defect. Platelets have decreased or even absent dense bodies and abnormally enlarged and fused alpha-granules, and they show defective secretion and aggregation responses to agonists and that has material basis in heterozygous mutation in the FLI1 gene on chromosome 11q24.3.

Genes annotated directly (1):
- Fli1 (Fli-1 proto-oncogene, ETS transcription factor): ISO from OMIM; ISO from ClinVar PMID:24100448

Identifier: DOID:0061328
Synonyms: BDPLT21; FLI1-related condition; MONDO:0054577
Parent terms: is a autosomal dominant disease; is a autosomal recessive disease; is a blood platelet disease; is a Hemorrhage
